Organism: Mus musculus
Source: miEAA, GO Annotations indirect mature

microRNAs (6):
- mmu-miR-670-5p
- mmu-miR-5134-5p
- mmu-miR-125b-5p
- mmu-miR-124-3p
- mmu-miR-125a-5p
- mmu-miR-351-5p

microRNA set: interleukin-1, type I receptor binding (GO:0005150)
